Uterine cancer
Homo sapiens, miEAA, MNDR precursor

microRNAs (4):
- hsa-let-7f-2
- hsa-let-7b
- hsa-let-7f-1
- hsa-let-7a-1
